Organism: Mus musculus
Source: Alliance of Genome Resources curated wild-type expression
Aspect: anatomical structure

Genes expressed here (9):
- Arc (activity regulated cytoskeletal-associated protein): (TS28, RNA in situ) PMID:25450958
- Drd2 (dopamine receptor D2): (TS28, RNA in situ) PMID:25071457
- Elmo1 (engulfment and cell motility 1): (TS28, RNA in situ) PMID:31521773
- Elmo2 (engulfment and cell motility 2): (TS28, RNA in situ) PMID:31521773
- Gadd45a (growth arrest and DNA-damage-inducible 45 alpha): (TS28, RNA in situ) PMID:25450958
- Gadd45b (growth arrest and DNA-damage-inducible 45 beta): (TS28, RNA in situ) PMID:25450958
- Gadd45g (growth arrest and DNA-damage-inducible 45 gamma): (TS28, RNA in situ) PMID:25450958
- Lrrk2 (leucine-rich repeat kinase 2): (TS28, RNA in situ) PMID:20403420
- Lsamp (limbic system-associated membrane protein): (TS28, knock-in reporter) PMID:24633737

Structure: primary visual cortex
Identifier: EMAPA:35708
Parent terms: part of visual cortex
